regulation of anthocyanin biosynthetic process
Arabidopsis thaliana, Gene Ontology annotations

Any process that modulates the frequency, rate or extent of the chemical reactions and pathways resulting in the formation of anthocyanins.

Identifier: GO:0031540
Synonyms: regulation of anthocyanin anabolism; regulation of anthocyanin biosynthesis; regulation of anthocyanin formation; regulation of anthocyanin synthesis
Parent terms: is a regulation of flavonoid biosynthetic process; is a regulation of anthocyanin metabolic process
Regulates: regulates anthocyanin-containing compound biosynthetic process
Child terms with annotated genes: positive regulation of anthocyanin biosynthetic process (4)
Aspect: biological process
Evidence codes: IEP expression pattern; IGI genetic interaction; IMP mutant phenotype

Genes annotated directly (12):
- ACDO1 (Protein kinase superfamily protein): involved in, IMP PMID:25882344
- ARF10 (auxin response factor 10): acts upstream of or within, IMP PMID:17672844
- AT1G70000 (myb-like transcription factor family protein): acts upstream of or within, IMP PMID:26576746
- MYB113 (myb domain protein 113): acts upstream of or within, IMP PMID:18036197
- MYB114 (myb domain protein 114): acts upstream of or within, IMP PMID:18036197
- PAP1: acts upstream of or within, IMP PMID:18036197
- PR5 (pathogenesis-related protein 5): acts upstream of or within, IEP PMID:15993620
- RPN12a (regulatory particle non-ATPase 12A): acts upstream of or within, IMP PMID:11826296
- SHW1 (short hypocotyl in white light1): involved in, IMP PMID:18375596
- TCP15 (TCP family transcription factor): acts upstream of or within, IGI with TCP14 PMID:26574599
- TT4 (Chalcone and stilbene synthase family protein): acts upstream of or within, IEP PMID:15993620
- XIP1 (Leucine-rich repeat transmembrane protein kinase family protein): involved in, IMP PMID:21853254

Further genes annotated to more specific terms (3):
- ANK6 (Ankyrin repeat family protein)
- GL3 (basic helix-loop-helix (bHLH) DNA-binding superfamily protein)
- TT8 (basic helix-loop-helix (bHLH) DNA-binding superfamily protein)
